GO term: negative regulation of G protein-coupled receptor internalization
Species: Gallus gallus
Database: Gene Ontology annotations
Description: Any process that stops, prevents or reduces the frequency, rate or extent of G protein-coupled receptor internalization.
Identifier: GO:1904021
Synonyms: down regulation of G-protein coupled receptor internalization; down-regulation of G-protein coupled receptor internalization; downregulation of G-protein coupled receptor internalization; negative regulation of G-protein coupled receptor internalization
Parent terms: is a negative regulation of receptor internalization; is a regulation of G protein-coupled receptor internalization
Regulates: negatively regulates G protein-coupled receptor internalization
Aspect: biological process
Evidence codes: IEA electronic annotation

Genes annotated directly (1):
- OSGIN1 (oxidative stress induced growth inhibitor 1): involved in, IEA
